# Limb and Digital Malformations SuperPanel

Organism: Homo sapiens
Source: PanelApp Australia gene panels (green: diagnostic grade; amber: borderline; red: low evidence)

Genes on the panel (279):
- BBS5: green, (biallelic; Bardet-Biedl syndrome 5, MIM#615983; MONDO:0014434) PMID:19252258 PMID:15137946
- EP300 (EP300 lysine acetyltransferase): green, (monoallelic; Rubinstein-Taybi syndrome 180849)
- ALMS1: red, (biallelic; Alstrom syndrome, MIM#203800)
- SALL1: green, (monoallelic; Townes-Brocks syndrome 1, MIM#107480; MONDO:0054581); (monoallelic)
- FGFR2: green, (monoallelic); (monoallelic; LADD syndrome, MIM#149730)
- SMOC1: green, (biallelic)
- LBR: green, (biallelic; Greenberg skeletal dysplasia, MIM#	215140)
- FBXW4: red, (unknown; Split-hand/foot malformation 3 syndrome 246560) PMID:12913067 PMID:16235095
- CSPP1: green, (biallelic; Joubert syndrome 21, MIM# 615636; MONDO:0014288) PMID:24360808 PMID:24360803
- RPS28: red, (monoallelic; Diamond Blackfan anemia 15 with mandibulofacial dysostosis, MIM# 606164) PMID:24942156
- GPC3: green, (x-linked)
- IFT52: green, (biallelic; Short-rib thoracic dysplasia 16 with or without polydactyly, MIM# 617102) PMID:26880018 PMID:27466190
- WNT7A: green, (biallelic; Fuhrmann syndrome, MIM#	228930; Ulna and fibula, absence of, with severe limb deficiency, MIM#	276820) PMID:21344627 PMID:20949531; (biallelic; Santos syndrome, MIM# 613005; Fuhrmann syndrome 228930)
- PROM1: red, (both monoallelic and biallelic; Cone-rod dystrophy 12, MIM# 612657; Macular dystrophy, retinal, 2, MIM# 608051)
- FLVCR1: green, (biallelic; neurodevelopmental disorder MONDO:0700092, FLVCR1-related) PMID:39306721
- MAPKAPK5: green, (biallelic; Neurocardiofaciodigital syndrome, MIM# 619869) PMID:33442026
- SDCCAG8: red, (biallelic; Bardet-Biedl syndrome 16, MIM# 615993) PMID:20835237 PMID:22626039
- NOTCH1: green, (monoallelic; Limb, scalp and skull defects; AOS)
- HOXD12: amber, (monoallelic; Clubfoot (non-syndromic) MONDO:0007342) PMID:38663984
- EOGT: green, (biallelic; Adams Oliver syndrome 4)
- TMEM237: green, (biallelic; Joubert syndrome 14, MIM# 614424) PMID:22152675
- DYNC2LI1: green, (biallelic; Short-rib thoracic dysplasia 15 with polydactyly (MIM#617088)) PMID:33030252
- FZD2: green, (monoallelic; Autosomal dominant omodysplasia 164745; Autosomal dominant omodysplasia type 2 164745)
- RPL11 (ribosomal protein L11): green, (monoallelic; Diamond-Blackfan anaemia 7, MIM# 612562; MONDO:0012938) PMID:19061985
- SLC30A7: amber, (monoallelic; Joubert syndrome (MONDO:0018772), SLC30A7-related)
- PDE3A: green, (monoallelic; Hypertension and brachydactyly syndrome, 112410)
- FAAP100: green, (biallelic; Fanconi anaemia, complementation group X, MIM# 621258) PMID:40244696 PMID:40232843
- ZRSR2: green, (x-linked; Orofaciodigital syndrome XXI, MIM# 301132) PMID:38158857
- IFT27 (intraflagellar transport 27): green, (biallelic)
- DDX59: green, (biallelic; Orofaciodigital syndrome V (MIM#174300)) PMID:29127725 PMID:23972372
- SOST: green, (both monoallelic and biallelic; Van Buchem disease 239100; Sclerosteosis 1 269500)
- PRKACB: green, (monoallelic; Cardioacrofacial dysplasia 2, MONDO:0030877) PMID:33058759
- PRKACA: green, (monoallelic; Cardioacrofacial dysplasia 1, MONDO:0030876) PMID:33058759 PMID:31130284
- ZSWIM6: green, (monoallelic)
- FANCL: green, (biallelic; Fanconi anemia, complementation group L, MIM# 614083; MONDO:0013566) PMID:19405097 PMID:25754594
- KIAA0586: green, (biallelic)
- NOG: green, (monoallelic; NOG-related symphalangism spectrum disorder MONDO:0100521)
- SC5D: green, (biallelic)
- HYLS1: green, (biallelic; Hydrolethalus syndrome (MIM#236680)) PMID:15843405 PMID:18648327
- GLI3: green, (monoallelic; Greig cephalopolysyndactyly syndrome, MIM# 175700; Pallister-Hall syndrome, MIM# 146510) PMID:32591344
- SMARCA2: green, (monoallelic; Nicolaides-Baraitser syndrome MIM#601358) PMID:26468571 PMID:32694869
- ARHGAP31: green, (monoallelic; Adams-Oliver syndrome 1 100300) PMID:21565291 PMID:24668619
- MKKS: green, (biallelic)
- TBX15 (T-box transcription factor 15): green, (biallelic; Cousin syndrome 260660)
- BMPR1B: green, (both monoallelic and biallelic; Acromesomelic dysplasia, Demirhan type 609441; Brachydactyly, type A1, D 616849)
- DYNLT2B: green, (biallelic; Short-rib thoracic dysplasia 17 with or without polydactyly, MIM# 617405) PMID:26044572 PMID:25830415
- LZTFL1: green, (biallelic)
- DHODH: green, (biallelic; Miller syndrome (postaxial acrofacial dysostosis) 263750)
- UBE3B: green, (biallelic; Kaufman oculocerebrofacial syndrome, MIM# 244450; MONDO:0009485) PMID:23200864 PMID:23200864
- TP63: green, (monoallelic; TP63-related ectodermal dysplasia spectrum with limb and orofacial malformations, MONDO:1040001)
- CEP120: green, (biallelic; Short-rib thoracic dysplasia 13 with or without polydactyly, MIM# 616300) PMID:25361962 PMID:27208211
- TMEM216: green, (biallelic)
- TTC21B: green, (both monoallelic and biallelic)
- TBX3: green, (monoallelic; Ulnar-mammary syndrome, MIM# 181450; MONDO:0008411) PMID:9207801 PMID:19938096; (monoallelic)
- FIG4: green, (biallelic; Yunis-Varon syndrome, MIM#	216340) PMID:23623387; (biallelic; Yunis-Varon syndrome 216340; Amyotrophic lateral sclerosis 11 612577)
- KDM6A: green, (x-linked; Kabuki syndrome 2 MIM#300867) PMID:33674768
- WNT10B: green, (biallelic; Split-hand/foot malformation 6 225300)
- ARID1B: green, (monoallelic; Coffin-Siris syndrome type 1 - 135900)
- LEF1: green, (both monoallelic and biallelic; Ectodermal dysplasia 17 with or without limb malformations, MIM# 621224) PMID:35583550
- RAD51C: green, (biallelic; Fanconi anemia, complementation group O, MIM# 613390) PMID:29278735 PMID:20400963
- ZNF141: red, (biallelic; Polydactyly, postaxial, type A6, MIM# 615226) PMID:23160277
- SETD5: green, (monoallelic; Intellectual developmental disorder, autosomal dominant 23 (MIM#615761)) PMID:32793091 PMID:29484850
- GDF5: green, (both monoallelic and biallelic); (both monoallelic and biallelic; Brachydactyly, type A1, C, MIM# 615072; Brachydactyly, type A2 MIM#112600) PMID:9288091 PMID:16127465
- ARL6: green, (biallelic; Bardet-Biedl syndrome 3, MIM# 600151) PMID:15258860 PMID:32361989
- TFAP2A: green, (monoallelic)
- FGF10: green, (monoallelic; Lacrimoauriculodentodigital syndrome (149730); Aplasia of lacrimal and salivary glands (180920)) PMID:16501574; (monoallelic)
- FAT1: green, (biallelic; Focal segmental glomerulosclerosis (MONDO:0100313), FAT1-related) PMID:30862798
- FANCB: green, (x-linked; Fanconi anaemia, complementation group B, MIM# 300514; MONDO:0010351) PMID:15502827
- TRPV4: green, (monoallelic; Parastremmatic dwarfism 168400; Metatropic dysplasia 156530)
- RPS29: amber, (monoallelic; Diamond-Blackfan anemia 13, MIM# 615909) PMID:24829207
- DVL3 (dishevelled segment polarity protein 3): green, (monoallelic; Robinow syndrome, autosomal dominant 3, 616894)
- B9D2: green, (biallelic; Joubert syndrome 34, MIM#614175; Meckel syndrome 10, MIM#614175) PMID:26092869 PMID:21763481
- PDE6D (phosphodiesterase 6D): amber, (biallelic; Joubert syndrome 22, OMIM #615665) PMID:24166846 PMID:30423442
- NPHP3 (nephrocystin 3): green, (biallelic)
- DLX6: red, (monoallelic; Split-hand/foot malformation 1 183600) PMID:28611547
- SMARCE1: green, (monoallelic; Coffin-Siris syndrome 5 MIM#616938) PMID:22426308 PMID:25169878
- USP9X: green, (x-linked; Intellectual developmental disorder 99 MIM#300919; syndromic, female-restricted Intellectual developmental disorder 99 MIM#300968)
- CDH3: green, (biallelic; Ectodermal dysplasia, ectrodactyly, and macular dystrophy 225280)
- EBP: green, (x-linked)
- GSC: green, (biallelic; Short stature, auditory canal atresia, mandibular hypoplasia, skeletal abnormalities, MIM# 602471)
- SMAD4: green, (monoallelic; Myhre syndrome 139210)
- TMEM107: green, (biallelic; Meckel syndrome 13 MIM#617562; Orofaciodigital syndrome XVI MIM#617563) PMID:22698544 PMID:26123494
- CREBBP: green, (monoallelic; Rubinstein-Taybi syndrome 180849)
- DACT1: red, (monoallelic; ?Townes-Brocks syndrome 2 (OMIM #617466)) PMID:22610794
- PRMT9 (protein arginine methyltransferase 9): green, (biallelic; Neurodevelopmental disorder, MONDO:0700092, PRMT9-related) PMID:38561334 PMID:41260215
- KIAA0825: green, (biallelic; Polydactyly, postaxial, type A10, MIM#	618498) PMID:32147526 PMID:30982135
- CENPF: green, (biallelic)
- FGFR1: green, (monoallelic)
- NIPBL: green, (monoallelic; Cornelia de Lange syndrome 1, MIM#	122470); (monoallelic; Cornelia de Lange syndrome 1 122470)
- HDAC8: green, (x-linked; Wilson-Turner syndrome 309585; Cornelia de Lange syndrome 5 300882); (x-linked; Cornelia de Lange syndrome 5, MIM#	300882) PMID:30614194 PMID:24403048
- RBPJ (recombination signal binding protein for immunoglobulin kappa J region): green, (monoallelic; Adams-Oliver syndrome 3, 614814)
- RAB34: green, (biallelic; Orofaciodigital syndrome 20, MIM#620718); (biallelic; Orofaciodigital syndrome 20, MIM#620718) PMID:37619988 PMID:37384395
- NXN: green, (biallelic; Robinow syndrome, autosomal recessive 2 MIM#618529) PMID:29276006
- LTBP2: red, (unknown; Weill-Marchesani) PMID:22539340
- FLNA: green, (x-linked; Osteodysplasty Melnick Needles 309350 XLD; Otopalatodigital syndrome, type II 304120 XLD); (x-linked; Melnick-Needles syndrome, 309350) PMID:12612583
- SMO: green, (both monoallelic and biallelic; Microcephaly, congenital heart disease, polydactyly, aganglionosis; Pallister-Hall-like syndrome	, MIM#241800) PMID:32413283 PMID:27236920
- DVL1: green, (monoallelic; Robinow syndrome, autosomal dominant 2, MIM# 616331)
- IFT43: green, (biallelic)
- CC2D2A (coiled-coil and C2 domain containing 2A): green, (biallelic)
- FANCF: green, (biallelic; Fanconi anaemia, complementation group F 603467; MONDO:0011325) PMID:10615118 PMID:31288759
- ANKRD11: green, (monoallelic; KBG syndrome 148050)
- KMT2A: green, (monoallelic; Wiedemann-Steiner syndrome MIM#605130) PMID:22795537 PMID:24886118
- TRIM32: red, (biallelic; Bardet-Biedl syndrome 11, MIM# 615988) PMID:16606853
- DOCK6: green, (biallelic; Adams-Oliver syndrome 2 614219)
- IQCE: green, (biallelic; Polydactyly, postaxial, type A7 MIM#617642) PMID:31549751 PMID:28488682
- IFT57: amber, (biallelic; Bardet-Bield syndrome; ciliopathy - MONDO:0005308) | red, (biallelic; ?Orofaciodigital syndrome XVIII MIM#617927) PMID:27060890
- FANCI: green, (biallelic; Fanconi anemia, complementation group I, MIM# 609053; MONDO:0012186) PMID:17452773
- MAP3K20: green, (biallelic; Split-foot malformation with mesoaxial polydactyly MIM#616890) PMID:26755636 PMID:32266845
- KMT2D: green, (monoallelic; Kabuki syndrome 1 - 147920)
- CD96: amber, (monoallelic; C syndrome, MIM#211750) PMID:17847009
- PNPLA6: red, (biallelic; Laurence-Moon syndrome - MIM#245800; Boucher-Neuhauser syndrome - MIM#215470) PMID:35069422 PMID:33818269
- CKAP2L: green, (biallelic)
- CHUK: amber, (both monoallelic and biallelic; ?Popliteal pterygium syndrome, Bartsocas-Papas type 2 MIM#619339; Cocoon syndrome MIM#613630) PMID:25691407 PMID:20961246
- RPL35A: green, (monoallelic; Diamond-Blackfan anaemia 5, MIM# 612528; MONDO:0012925) PMID:18535205 PMID:32241839
- TMEM231: green, (biallelic)
- NPM1: green, (monoallelic; radial ray defects; short stature) PMID:31570891
- BRIP1: green, (biallelic; Fanconi anaemia, complementation group J, MIM# 609054)
- BBS4: green, (biallelic; Bardet-Biedl syndrome 4, MIM#615982; MONDO:0014433) PMID:12016587 PMID:11381270
- DHCR7: green, (biallelic; Smith-Lemli-Opitz syndrome - MIM#270400); (biallelic; Smith-Lemli-Opitz syndrome 270400)
- B3GLCT: green, (biallelic; O-fucose-specific beta-1,3-N-glucosyltransferase deficiency (Disorders of protein O-glycosylation, O-mannosylglycan synthesis deficiencies); Peters-plus syndrom)
- CILK1: green, (biallelic; Endocrine-cerebroosteodysplasia, MIM# 612651)
- DLL4: green, (monoallelic; Adams-Oliver syndrome 6, 616589) PMID:26299364 PMID:33899511
- FANCD2: green, (biallelic; Fanconi anaemia, complementation group D2, MIM# 227646; MONDO:0009214) PMID:17436244
- CEP290: green, (biallelic)
- FREM2: green, (biallelic)
- HOXA13: green, (monoallelic; Hand-foot-uterus syndrome, MIM# 140000); (monoallelic)
- FRAS1: green, (biallelic)
- TCTN2: green, (biallelic; Joubert syndrome 24, MIM# 616654; MONDO:0014724) PMID:21462283 PMID:21565611
- CACNA1C: green, (both monoallelic and biallelic; Timothy syndrome MIM#601005)
- PIGV: green, (biallelic; Hyperphosphatasia with mental retardation syndrome 1 239300)
- ALX3: red, (biallelic; Frontonasal dysplasia 1, MIM#136760) PMID:19409524
- GLI2: green, (monoallelic)
- RAB23: green, (biallelic)
- MGP (matrix Gla protein): green, (biallelic; Keutel syndrome 245150)
- HDAC4: amber, (monoallelic; Albright hereditary osteodystrophy-like syndrome; Brachydactyly-intellectual disability) PMID:24715439 PMID:20691407
- IFT80: green, (biallelic)
- FBN1: green, (monoallelic; Marfan syndrome 154700; Weill-Marchesani syndrome 2, dominant 608328)
- PALB2: green, (biallelic; Fanconi anaemia, complementation group N, MIM# 610832)
- RPGRIP1L: green, (biallelic)
- GRIP1: green, (biallelic)
- MYCN: green, (monoallelic; Megalencephaly-polydactyly syndrome, MIM# 620748); (monoallelic; Megalencephaly-polydactyly syndrome, MIM# 620748; Feingold syndrome (Microcephaly-oculo-digito-esophageal-duodenal) 164280)
- AKT3: green, (monoallelic; Megalencephaly-polymicrogyria-polydactyly-hydrocephalus syndrome 2, MIM#	615937)
- UBE2T: green, (biallelic; Fanconi anemia, complementation group T, MIM#	616435) PMID:26046368 PMID:26085575
- PDE4D: green, (monoallelic; Acrodysostosis 2, with or without hormone resistance 614613)
- CEP164: green, (biallelic; Bardet-Biedl syndrome; Nephronophthisis 15, MIM# 614845) PMID:34132027 PMID:34013113
- MAX: green, (monoallelic; Polydactyly-macrocephaly syndrome, MIM# 620712) PMID:38141607
- ADAMTS10: green, (biallelic; Weill-Marchesani syndrome 1, recessive, 277600)
- ZIC3: green, (x-linked; VACTERL association, X-linked	314390) PMID:21465648 PMID:20452998
- NECTIN4: green, (biallelic; Ectodermal dysplasia-syndactyly syndrome 1 MIM#613573)
- BBS7: green, (biallelic; Bardet-Biedl syndrome 7, MIM# 615984; MONDO:0014435) PMID:12567324 PMID:21937992
- AHI1: red, (biallelic; Joubert syndrome 3, MIM#	608629)
- GJA1: green, (both monoallelic and biallelic; Hypoplastic left heart syndrome 1 241550; Syndactyly, type III 186100)
- WNT5A: green, (monoallelic; Robinow syndrome, autosomal dominant 1 180700)
- CHSY1: green, (biallelic; Temtamy preaxial brachydactyly syndrome 605282)
- TMEM138: green, (biallelic)
- RPL26 (ribosomal protein L26): green, (monoallelic; Diamond-Blackfan anaemia 11, MIM# 614900) PMID:22431104 PMID:39268718
- SF3B4: green, (monoallelic; Acrofacial dysostosis 1, Nager type 154400); (monoallelic; Acrofacial dysostosis 1, Nager type, MIM#	154400) PMID:22541558
- BRCA2: green, (biallelic; Fanconi anaemia, complementation group D1, MIM# 605724)
- PORCN: green, (x-linked)
- PITX1 (paired like homeodomain 1): green, (monoallelic)
- GLI1: green, (both monoallelic and biallelic; Polydactyly, postaxial, type A8 MIM#618123; Polydactyly, preaxial I MIM#174400) PMID:34721536 PMID:31621941
- PHF6 (PHD finger protein 6): green, (x-linked; Borjeson-Forssman-Lehmann syndrome MIM#301900) PMID:19161141 PMID:24092917
- FANCM: red, (biallelic; Fanconi anaemia) PMID:28837162
- RPS10: green, (monoallelic; Diamond-Blackfan anemia 9, MIM# 613308; MONDO:0013216) PMID:20116044 PMID:23718193
- PTDSS1: green, (monoallelic; Lenz-Majewski hyperostotic dwarfism 151050)
- SLX4: green, (biallelic; Fanconi anaemia, complementation group P, MIM# 613951; MONDO:0013499) PMID:21240275 PMID:21240277
- RFWD3: amber, (biallelic; Fanconi anemia MONDO:0019391) PMID:28691929 PMID:38058754
- MBTPS2 (membrane bound transcription factor peptidase, site 2): red, (x-linked)
- PIK3CA: green, (other; Megalencephaly-capillary malformation (MCAP) syndrome , MIM#602501)
- TBX5: green, (monoallelic); (monoallelic; Holt-Oram syndrome, MIM# 142900) PMID:10077612 PMID:31373354
- BBS10: green, (biallelic)
- TBX22: red, (x-linked; Cleft palate with ankyloglossia, MIM# 303400; Abruzzo-Erickson syndrome, MIM# 302905) PMID:11559848 PMID:12374769
- PTHLH: green, (monoallelic; Brachydactyly, type E2 613382)
- FANCG: green, (biallelic; Fanconi anaemia, complementation group G, MIM# 614082; MONDO:0013565) PMID:9806548 PMID:12552564
- SMARCA4: green, (monoallelic; Coffin-Siris syndrome 4 MIM#614609) PMID:22426308
- SALL4: green, (monoallelic; Duane-radial ray syndrome, MIM# 607323; MONDO:0011812); (monoallelic)
- HNRNPK: green, (monoallelic)
- LMBR1 (limb development membrane protein 1): green, (monoallelic; Polydactyly, preaxial type II, MIM#	174500); (monoallelic; Laurin-Sandrow syndrome, MIM#	135750)
- TCTN3: green, (biallelic)
- PIK3R2: green, (monoallelic)
- RPS17: green, (monoallelic; Diamond-Blackfan anaemia 4, MIM# 612527; MONDO:0012924) PMID:17647292 PMID:19061985
- EVC: green, (biallelic; Ellis-van Creveld syndrome, MIM# 225500)
- SPINT2: green, (biallelic; Diarrhoea 3, secretory sodium, congenital, syndromic, MIM# 270420; MONDO:0010036) PMID:19185281 PMID:20009592
- EVC2: green, (both monoallelic and biallelic; Ellis-van Creveld syndrome, MIM# 225500 Weyers acrofacial dysostosis, MIM# 193530)
- RBM10: green, (x-linked)
- CIBAR1: green, (biallelic; Polydactyly, postaxial, type A9, MIM#	618219) PMID:30395363 PMID:38853702
- DLX5: green, (both monoallelic and biallelic; Split-hand/foot malformation 1 with sensorineural hearing loss 220600) PMID:22121204 PMID:24496061
- ERCC4: green, (biallelic; Fanconi aanemia, complementation group Q, MIM# 615272; MONDO:0014108) PMID:23623386 PMID:8797827
- CPLANE1: green, (biallelic; Joubert syndrome 17, MIM# 614615; MONDO:0013824) PMID:22425360 PMID:24178751
- POLR1A: green, (monoallelic; Acrofacial dysostosis, Cincinnati type 616462)
- DPF2: green, (monoallelic; Coffin-Siris syndrome 7 MIM#618027)
- TMEM67: green, (biallelic)
- SMARCB1: green, (monoallelic; Coffin-Siris syndrome 3 MIM#614608) PMID:22426308 PMID:25169878
- GATA1: red, (unknown)
- RPS24: green, (monoallelic; Diamond-blackfan anaemia 3, MIM# 610629; MONDO:0012529) PMID:17186470 PMID:23812780
- BHLHA9: green, (biallelic; Syndactyly, mesoaxial synostotic, with phalangeal reduction, MIM# 609432) PMID:25466284 PMID:34272776
- BBS12: green, (biallelic)
- BMP2: green, (monoallelic; Brachydactyly, type A2 112600; short stature, facial dysmorphism and skeletal anomalies with or without cardiac aomalies 617877.)
- SHH: green, (monoallelic)
- DYNC2H1: green, (biallelic; Short-rib thoracic dysplasia 3 with or without polydactyly, MIM# 613091; MONDO:0013127) PMID:19442771 PMID:19361615
- ROR2 (ROR family WNT receptor 2): green, (both monoallelic and biallelic; Robinow syndrome, autosomal recessive 268310; Brachydactyly, type B1 113000)
- DYNC2I1: green, (biallelic; Short-rib thoracic dysplasia 8 with or without polydactyly, MIM# 615503; Retinitis pigmentosa) PMID:23910462 PMID:29271569
- LRP4 (LDL receptor related protein 4): green, (both monoallelic and biallelic; Sclerosteosis 2 614305; Cenani-Lenz syndactyly syndrome 212780) | red, (both monoallelic and biallelic; Cenani-Lenz syndactyly syndrome, MIM#	212780; Sclerosteosis 2, MIM#	614305)
- IFT172: green, (biallelic)
- MEGF8: green, (biallelic)
- PRKAR1A: green, (both monoallelic and biallelic; Myxoma, intracardiac 255960; Acrodysostosis 1, with or without hormone resistance 101800)
- RBM8A: green, (biallelic; Thrombocytopenia-absent radius syndrome 274000); (biallelic; Thrombocytopenia-absent radius syndrome, MIM# 274000)
- LTBP3: green, (monoallelic; Geleophysic dysplasia 3 617809; Dental anomalies and short stature 610216)
- NEK1: green, (biallelic; Short-rib thoracic dysplasia 6 with or without polydactyly, MIM# 263520) PMID:21211617 PMID:22499340
- FANCC (FA complementation group C): green, (biallelic; Fanconi anaemia, complementation group C, MIM# 227645; MONDO:0009213) PMID:31044565 PMID:30792206
- ARMC8: red, (unknown)
- IFT140: green, (biallelic; Short-rib thoracic dysplasia 9 with or without polydactyly, MIM# 266920) PMID:22503633 PMID:23418020
- RAD51: amber, (monoallelic; Fanconi anaemia, complementation group R, MIM# 617244) PMID:26253028 PMID:26681308
- IFT54: green, (biallelic; Senior-Loken syndrome 9, MIM# 616629; MONDO:0014712) PMID:26487268 PMID:18364699
- ADAMTS17: green, (biallelic; Weill-Marchesani syndrome type 4)
- TWIST1: green, (monoallelic; Robinow-Sorauf syndrome, MIM# 180750)
- VCP: green, (monoallelic; Adams-Oliver syndrome MONDO:0007034, VCP-related) PMID:41979051
- GNAS: green, (monoallelic; McCune-Albright syndrome, somatic, mosaic 174800; ACTH-independent macronodular adrenal hyperplasia 219080 IC)
- FMN1: amber, (biallelic; oligosyndactyly; radioulnar synostosis) PMID:20610440 PMID:19383632
- MKS1: green, (biallelic)
- OFD1: green, (x-linked)
- FBLN1: red, (both monoallelic and biallelic; Synpolydactyly, 3/3'4, associated with metacarpal and metatarsal synostoses 608180) PMID:24084572
- KIF7: green, (biallelic)
- RPS7: green, (monoallelic; Diamond-Blackfan anaemia 8, MIM# 612563; MONDO:0012939) PMID:19061985 PMID:23718193
- TGDS: green, (biallelic; Catel-Manzke syndrome 616145) PMID:25480037
- PRMT7: green, (biallelic; Short stature, brachydactyly, intellectual developmental disability, and seizures 617157)
- TFAP2B: green, (monoallelic)
- RECQL4: green, (biallelic; Baller-Gerold syndrome, MIM#	218600; RAPADILINO syndrome, MIM#	266280); (biallelic; Rothmund-Thomson syndrome 268400; RAPILINO syndrome 266280)
- FANCE: green, (biallelic; Fanconi anaemia, complementation group E, MIM# 600901; MONDO:0010953) PMID:11001585 PMID:31586946
- CPLANE2: green, (biallelic; Ciliopathy, MONDO:0005308, CPLANE2-related) PMID:40593758
- BBS2: green, (biallelic)
- RPS19: green, (monoallelic; Diamond-Blackfan anaemia 1, MIM# 105650; MONDO:0007110) PMID:9988267 PMID:10590074
- CCNQ (cyclin Q): green, (x-linked; syndactyly-telecanthus-anogenital and renal malformations syndrome MONDO:0010408) PMID:18297069 PMID:8818947
- EFCAB7: amber, (biallelic; Polydactyly (MONDO:0021003), EFCAB7-related)
- BBS1: green, (biallelic; Bardet-Biedl syndrome 1, MIM#	209900)
- UBA2: green, (monoallelic; ACCES syndrome, MIM# 619959; Split-Hand/Foot Malformation) PMID:31332306 PMID:31587267
- S1PR2 (sphingosine-1-phosphate receptor 2): green, (biallelic; Sensorineural hearing loss disorder MONDO:0020678, S1PR2-related; Congenital limb malformation, MONDO:0019054, S1PR2-related) PMID:26805784 PMID:29776397
- GDF6 (growth differentiation factor 6): green, (monoallelic; Multiple synostoses syndrome type 4 - 617898.; Klippel-Feil syndrome 1, autosomal dominant 118100)
- IHH: green, (both monoallelic and biallelic; Brachydactyly, type A1 112500; Acrocapitofemoral dysplasia 607778)
- TOPORS: amber, (biallelic; MONDO:0005308; ciliopathy) PMID:34132027
- DYNC1I1 (dynein cytoplasmic 1 intermediate chain 1): green, (monoallelic; Split-hand/split-foot malformation (SHFM) MONDO:0016576, DYNC1I1-related) PMID:22914741 PMID:25231166
- RAD21: green, (monoallelic; Cornelia de Lange syndrome 4, MIM# 614701) PMID:32193685; (monoallelic; Cornelia de Lange syndrome 4 614701) PMID:31334757 PMID:31704779
- RPL5 (ribosomal protein L5): green, (monoallelic; Diamond-Blackfan anaemia 6, MIM# 612561; MONDO:0012937) PMID:19061985
- CEP41: green, (biallelic)
- RPL15: green, (monoallelic; Diamond-Blackfan anemia 12, MIM#	615550) PMID:23812780 PMID:29599205
- WDR19: green, (biallelic)
- ESCO2: green, (biallelic; SC phocomelia syndrome 269000; Roberts syndrome 268300); (biallelic; Roberts syndrome 268300; SC phocomelia syndrome 269000) PMID:19574259 PMID:16380922
- FANCA (FA complementation group A): green, (biallelic; Fanconi anaemia, complementation group A, MIM# 227650; MONDO:0009215) PMID:10094191
- PGM3: green, (biallelic; Immunodeficiency 23 615816)
- SMC1A: green, (x-linked; Cornelia de Lange syndrome 2 300590); (x-linked; Cornelia de Lange syndrome 2, MIM#	300590)
- AFF4 (ALF transcription elongation factor 4): green, (monoallelic; CHOPS syndrome MIM#616368)
- ARID1A: green, (monoallelic; Coffin-Siris)
- TRPS1: green, (monoallelic; Trichorhinophalangeal syndrome, type III 190351; Trichorhinophalangeal syndrome, type I 190350)
- DYNC2I2: green, (biallelic)
- FGFR3: green, (monoallelic; LADD syndrome, MIM#149730); (monoallelic)
- NECTIN1: green, (biallelic; Cleft lip/palate-ectodermal dysplasia syndrome MIM#225060)
- SOX9: green, (monoallelic; Campomelic dysplasia with autosomal sex reversal 114290)
- HOXD13: green, (both monoallelic and biallelic (but biallelic mutations cause a more severe disease form); Brachydactyly, type E 113300 Brachydactyly, type D, MIM# 113200; Syndactyly, type V, MIM# 186300) PMID:12649808 PMID:17236141; (monoallelic; Synpolydactyly 1, MIM#	186000)
- C2CD3: green, (biallelic)
- SHOX (SHOX homeobox): green, (x-linked; Leri-Weill dyschondrosteosis, MIM# 127300; Langer mesomelic dysplasia, MIM#249700)
- CCND2: green, (monoallelic)
- SMC3: green, (monoallelic; Cornelia de Lange syndrome 3 610759); (monoallelic; Cornelia de Lange syndrome 3, MIM#	610759) PMID:25125236 PMID:25655089
- BBS9: green, (biallelic; Bardet-Biedl syndrome 9, MIM#615986; MONDO:0014437) PMID:16380913 PMID:22353939
- WDR35: green, (biallelic; Cranioectodermal dysplasia 2, MIM#613610; MONDO:0013323) PMID:33421337 PMID:29134781
- TMEM17: green, (biallelic; Meckel syndrome MONDO:0018921, TMEM17-related)
- WNT3: red, (biallelic; Tetra-amelia syndrome 273395) PMID:14872406
- TTC8: green, (biallelic; Bardet-Biedl syndrome 8, MIM# 615985) PMID:14520415 PMID:19797195
- SCNM1: green, (biallelic; Orofaciodigital syndrome 19, MONDO:0859310) PMID:41291844 PMID:36084634
- MECOM: green, (monoallelic; Radioulnar synostosis with amegakaryocytic thrombocytopenia 2, OMIM # 616738; Radioulnar synostosis without hematological aberration, no OMIM #)
- BMP4: green, (monoallelic)
- WDPCP: green, (biallelic; Bardet-Biedl syndrome 15, MIM# 615992; OFD) PMID:20671153 PMID:25427950
- ACVR1: green, (monoallelic; Fibrodysplasia ossificans progressiva 135100) PMID:30071989 PMID:19085907
- CDK20: green, (biallelic; Lemire-Marshall-Drivas-Chitayat syndrome, MIM# 621676) PMID:42409022
- HMGB1: green, (monoallelic; brachyphalangy, polydactyly, and tibial aplasia/hypoplasia MIM#163905) PMID:34159400 PMID:36755093
- RPS26: green, (monoallelic; Diamond-Blackfan anaemia 10, MIM# 613309; MONDO:0013217) PMID:20116044 PMID:23812780
- INPP5E: green, (biallelic)
- FGF9: green, (monoallelic; Multiple synostoses syndrome type 3 612961)
- NSDHL: green, (x-linked; CK syndrome 300831; Congenital hemidysplasia, ichthyosis, limb defects (CHILD) syndrome 308050)
- B9D1: green, (biallelic; Ciliopathy, MONDO:0005308, B9D1-related) PMID:24886560 PMID:21493627

Parent terms: is a Dysmorphic and congenital abnormality syndromes
